GO term: ribonuclease A activity
Species: Bos taurus
Database: Gene Ontology annotations
Description: Catalysis of the endonucleolytic cleavage of RNA to 3'-phosphomononucleotides and 3'-phosphooligonucleotides ending in C-P or U-P with 2',3'-cyclic phosphate intermediates.
Identifier: GO:0004522
Synonyms: alkaline ribonuclease activity; ceratitis capitata alkaline ribonuclease activity; ribonucleate 3'-pyrimidino-oligonucleotidohydrolase activity; ribonucleic phosphatase activity
Parent terms: is a RNA endonuclease activity; is a phosphorus-oxygen lyase activity
Aspect: molecular function
Evidence codes: IEA electronic annotation

Genes annotated directly (2):
- LOC280930 (ribonuclease, RNase A family, 1 (pancreatic)): enables, IEA
- LOC282340 (ribonuclease, RNase A family, 1 (pancreatic)): enables, IEA
